# Pulmonary ionocyte - Respiratory System

Organism: Homo sapiens
Source: Enrichr library HuBMAP ASCTplusB augmented 2022
Set type: marker genes of a cell type
Resource: https://hubmapconsortium.github.io/ccf-asct-reporter/

Genes (102):
- ABCA8 (ATP binding cassette subfamily A member 8)
- ABCC6 (ATP binding cassette subfamily C member 6)
- ACADL (acyl-CoA dehydrogenase long chain)
- ADH1B (alcohol dehydrogenase 1B (class I), beta polypeptide)
- ADH1C (alcohol dehydrogenase 1C (class I), gamma polypeptide)
- AGR3 (anterior gradient 3, protein disulphide isomerase family member)
- AGTR2 (angiotensin II receptor type 2)
- ALPL (alkaline phosphatase, biomineralization associated)
- ANGPTL1 (angiopoietin like 1)
- APCDD1 (APC down-regulated 1)
- AQP1 (aquaporin 1 (Colton blood group))
- AQP4 (aquaporin 4)
- ARHGEF38 (Rho guanine nucleotide exchange factor 38)
- ATP13A4 (ATPase 13A4)
- BMP3 (bone morphogenetic protein 3)
- C16orf89 (chromosome 16 open reading frame 89)
- C1QTNF7 (C1q and TNF related 7)
- C4BPA (complement component 4 binding protein alpha)
- C6 (complement C6)
- C7 (complement C7)
- C8orf34 (chromosome 8 open reading frame 34)
- CACNA2D2 (calcium voltage-gated channel auxiliary subunit alpha2delta 2)
- CALCRL (calcitonin receptor like receptor)
- CAPN9 (calpain 9)
- CFAP221 (cilia and flagella associated protein 221)
- CFTR (CF transmembrane conductance regulator)
- CHIA (chitinase acidic)
- CIMAP3 (ciliary microtubule associated protein 3)
- CLDN18 (claudin 18)
- CLIC6 (CLIC family member 6)
- CNTN4 (contactin 4)
- CNTN6 (contactin 6)
- COL14A1 (collagen type XIV alpha 1 chain)
- COL6A6 (collagen type VI alpha 6 chain)
- CPAMD8 (C3 and PZP like alpha-2-macroglobulin domain containing 8)
- CTSE (cathepsin E)
- CXCL17 (C-X-C motif chemokine ligand 17)
- CYP2B7P (cytochrome P450 family 2 subfamily B member 7, pseudogene)
- CYP4B1 (cytochrome P450 family 4 subfamily B member 1)
- CYP4Z1 (cytochrome P450 family 4 subfamily Z member 1)
- DNALI1 (dynein axonemal light intermediate chain 1)
- DUOX1 (dual oxidase 1)
- DUOX2 (dual oxidase 2)
- DUOXA1 (dual oxidase maturation factor 1)
- DYNLT5 (dynein light chain Tctex-type family member 5)
- EFCC1 (EF-hand and coiled-coil domain containing 1)
- EGFL6 (EGF like domain multiple 6)
- ELF5 (E74 like ETS transcription factor 5)
- F11 (coagulation factor XI)
- FAM20A (FAM20A golgi associated secretory pathway pseudokinase)
- FMO2 (flavin containing dimethylaniline monoxygenase 2)
- FMO3 (flavin containing dimethylaniline monoxygenase 3)
- FMO5 (flavin containing dimethylaniline monoxygenase 5)
- FMOD (fibromodulin)
- FOXI1 (forkhead box I1)
- GNA14 (G protein subunit alpha 14)
- GUCY1A1 (guanylate cyclase 1 soluble subunit alpha 1)
- IL33 (interleukin 33)
- ITGA9 (integrin subunit alpha 9)
- KL (klotho)
- LMO3 (LIM domain only 3)
- LRP2 (LDL receptor related protein 2)
- LRRC36 (leucine rich repeat containing 36)
- MALRD1 (MAM and LDL receptor class A domain containing 1)
- MAOB (monoamine oxidase B)
- MBL1P (mannose binding lectin 1, pseudogene)
- MS4A15 (membrane spanning 4-domains A15)
- NDNF (neuron derived neurotrophic factor)
- OR7E47P (olfactory receptor family 7 subfamily E member 47 pseudogene)
- PDZD2 (PDZ domain containing 2)
- PEBP4 (phosphatidylethanolamine binding protein 4)
- PGC (progastricsin)
- PIGR (polymeric immunoglobulin receptor)
- PIP5K1B (phosphatidylinositol-4-phosphate 5-kinase type 1 beta)
- PLA2G1B (phospholipase A2 group IB)
- PLA2G4F (phospholipase A2 group IVF)
- RAI2 (retinoic acid induced 2)
- RASL12 (RAS like family 12)
- RGN (regucalcin)
- RNF180 (ring finger protein 180)
- RPL13AP17 (ribosomal protein L13a pseudogene 17)
- SCN1A (sodium voltage-gated channel alpha subunit 1)
- SCN7A (sodium voltage-gated channel alpha subunit 7)
- SCNN1G (sodium channel epithelial 1 subunit gamma)
- SCTR (secretin receptor)
- SELENOP (selenoprotein P)
- SFTA2 (surfactant associated 2)
- SFTPB (surfactant protein B)
- SFTPD (surfactant protein D)
- SHROOM4 (shroom family member 4)
- SLC15A2 (solute carrier family 15 member 2)
- SLC34A2 (solute carrier family 34 member 2)
- SLC46A2 (solute carrier family 46 member 2)
- SLC5A1 (solute carrier family 5 member 1)
- SLC5A8 (solute carrier family 5 member 8)
- SLC5A9 (solute carrier family 5 member 9)
- SLC6A14 (solute carrier family 6 member 14)
- SPARCL1 (SPARC like 1)
- STEAP4 (STEAP4 metalloreductase)
- TMPRSS2 (transmembrane serine protease 2)
- VWA2 (von Willebrand factor A domain containing 2)
- VWA3A (von Willebrand factor A domain containing 3A)
